Disease: Hypoventilation
Species: Rattus norvegicus
Database: Rat Genome Database disease ontology annotations
Description: A reduction in the amount of air entering the pulmonary alveoli.
Identifier: DOID:9003671
Synonyms: Hypoventilations
Parent terms: is a respiratory failure; is a Respiratory Signs and Symptoms
Child terms with annotated genes: Perry syndrome (2); congenital central hypoventilation syndrome (8)
Evidence codes: ISO sequence orthology

Genes annotated directly (10):
- Arid1b (AT-rich interaction domain 1B): ISO from ClinVar
- Ccl5 (C-C motif chemokine ligand 5): ISO PMID:19701463
- Dctn1 (dynactin subunit 1): ISO from CTD PMID:19136952
- Klhl40 (kelch-like family member 40): ISO from ClinVar PMID:23746549
- Las1l (LAS1-like, ribosome biogenesis factor): ISO from ClinVar
- Lep (leptin): ISO PMID:16179823
- Phox2b (paired-like homeobox 2b): ISO PMID:12640453; ISO PMID:14566559
- Pmpca (peptidase, mitochondrial processing subunit alpha): ISO from ClinVar
- Surf1 (SURF1, cytochrome c oxidase assembly factor): ISO from ClinVar PMID:28492532
- Xiap (X-linked inhibitor of apoptosis): ISO from ClinVar PMID:19398375

Further genes annotated to more specific terms (8):
Tlx3 Myo1h Bdnf Ret Tardbp Gdnf Edn3 Lbx1
